# ETV3L (ETS variant transcription factor 3 like)

Organism: Homo sapiens
Source: ChEA3 tissue library, skin
Content: genes co-expressed with the factor in samples of this tissue

Co-expressed genes (300):
BARX1, SLC7A2, PRSS35, COL4A1, RGS4, E2F6P2, VCAM1, ZNF469, CHSY3, PCDHA12, COL4A2, RP11-350D17.3, FEZF1, GFPT2, DCLK3, ALPL, JPH4, SHISA3, PCDHA6, SERPINA9, CENPVL3, ROR1, PCDHA1, PDYN, HTR1A,
TMEM59L, HES3, PRKCG, RBPMS2, GAL3ST3, SCAMP5, IGLON5, ICAM1, CENPVL1, RP11-141O19.1, C19orf84, OLFM2, OTX2, FOXS1, TMEM82, PCDHB2, COL5A3, LINGO1, ZIC2, ZSCAN10, UNC13A, CACNG7, GRIK5, SPARC, CLDN6,
COL26A1, UCMA, IGFBP2, RP11-392E22.3, SDC2, HRH3, TMEFF1, SYT3, PABPC1L2B, LY6L, MMP23A, NNAT, ADAMTS7P1, DPYSL3, ZDHHC19, CUZD1, CCDC92B, BHLHA9, VRTN, PCDHB5, GET1P1, MEST, PLPPR3, TCF7L1, CHST13,
ECEL1P1, SYT6, RP1-302G2.5, ANKRD1, ITM2C, PODXL, SYNDIG1L, DAZL, EIF4E1B, FAM163B, ITLN2, NECTIN2, GPC4, YBX2, MSX2P1, CNMD, ADAMTS12, INHBA, FAM131B, AMBP, ENTREP2, HAPLN3, OR7E19P, ADAMTS7, ZIC3,
LRFN2, CCN2, KIF1A, PCDHA11, MMP25, RP11-505O17.1, TNFRSF10D, CACNG5, SLC7A3, RCOR2, OR5B15P, FIGNL2, PRR36, HCN4, SMPDL3B, MYMK, C16orf96, LRRN1, EPHA8, FIMP1, MYL4, SCN4A, JPH3, MFGE8, LL0XNC01-16G2.1,
MAGED4B, LPCAT1, NKAIN1, PALM3, TMEM151A, B3GNT7, GH2, PHC1P1, ATP1A2, CHST4, MAB21L2, LIF, ADGRL1, PHC1, NMRK2, HAPLN4, ZIC5, CAMKV, PYCR1, RIMS4, LARGE2, PTPN5, LAPTM4B, LRRK1, SNRPN,
FLT1, FSCN2, GABRB3, GRAMD1A, CACNA2D2, SLC16A1, DBN1, CYP2S1, LHFPL4, CHST8, PKDCC, ANOS1, ADD2, KIRREL2, SEZ6L2, TAGLN, AC243734.1, EPHA1, SERPINH1, KLHDC7A, PLOD1, PROKR2, TAFA4, CCL20, RP11-372E1.7,
VCL, PDZD4, GALNT17, GABRA5, SEPHS1, MYH10, COL5A1, UNC5D, MLLT11, PROKR1, SELE, DACT1, MAGEL2, NRXN2, PCDH1, NLGN4X, USP44, FAM171A2, C13orf42, CX3CL1, P3H2, HTR7, ELFN1, HMX2, FOXL1,
POLR3G, SLC2A3, CA11, ERBB2, ANKRD24, NRK, SLC22A17, IL17B, APELA, TCF3, B4GALNT4, PRSS50, PRPS1, TACR3, CLDN3, CCNJL, KCTD8, UGP2, CBX2, FGFR4, FOXC2, ALDH18A1, MCRIP2P1, SMO, FZD7,
EDIL3, ARID3B, PHF21B, SLC29A1, TRAF4, N4BP3, LRRC37A12P, IFNL4P1, RAC3, ZDHHC22, TERF1, ADCY5, NLGN3, LRIG1, LIN28B, SLC39A14, TENM3, RBM38, ADRA2B, CELSR3, NIPSNAP1, GLDC, TMEM178B, FERMT2, ZFP42,
DPEP3, TCEAL5, CRYGEP, PROM1, ADCYAP1R1, TGFB2, UGT3A2, GDF3, SFRP1, IGF2BP3, GLT1D1, NEK4P2, BRSK1, MYCLP1, WFIKKN1, CNN1, GALP, CNTNAP2, PENK, RNF44, GPC2, STK38L, CRIPTO, UTF1, OR5B19P,
ATP1A3, CCDC190, CYP26A1, NEU4, RP11-554D14.2, SYNGAP1, COL18A1, RP11-420K14.3, MFSD6L, SINHCAF, CGN, SULT4A1, RP11-216L13.16, GRID2, RND2, B3GALT5, KBTBD8, KIF5C, PRSS46P, CCDC177, DGKK, MEDAG, DRD4, TBX22, SCG3
